Hemophagocytic Syndrome
Homo sapiens, DisGeNET, all sources

UMLS: C3887558
Class: Disease or Syndrome

Score 0.3 or more (1):
- HAVCR2 (hepatitis A virus cellular receptor 2)

Score below 0.1, mostly text-mined (24):
RAB27A SH2D1A APCS FGL1 HPS1 IFNG IL2 AP3B1 PDLIM7 ALK BCL3 LYST IL10 IL18 ITK MIP NCAM1 P2RX7 TRBV20OR9-2 TNF ATF5 TLR9 ASRGL1 WG
